TMEM17 (Homo sapiens): relations recorded in curated interaction databases

TMEM17 interacts with ABCC1 (IntAct/BioGRID) [PMID 26638075]; ABCC5 (IntAct/BioGRID) [PMID 26638075]; ABCE1 (IntAct/BioGRID) [PMID 26638075]; ACBD3 (IntAct/BioGRID) [PMID 26638075]; ACSL3 (IntAct/BioGRID) [PMID 26638075]; ADCY9 (IntAct/BioGRID) [PMID 26638075]; ADD3 (IntAct/BioGRID) [PMID 26638075]; ADGRL2 (IntAct/BioGRID) [PMID 26638075]; ADIPOR1 (IntAct/BioGRID) [PMID 26638075]; AHCYL1 (IntAct/BioGRID) [PMID 26638075]; AKAP5 (IntAct/BioGRID) [PMID 26638075]; AKT2 (IntAct/BioGRID) [PMID 26638075]; ALDH3A2 (IntAct/BioGRID) [PMID 26638075]; ALG9 (IntAct/BioGRID) [PMID 26638075]; ANK3 (IntAct/BioGRID) [PMID 26638075]; ANKLE2 (IntAct/BioGRID) [PMID 26638075]; ANO6 (IntAct/BioGRID) [PMID 26638075]; AP1B1 (IntAct/BioGRID) [PMID 26638075]; AP2S1 (IntAct/BioGRID) [PMID 26638075]; AP3M1 (IntAct/BioGRID) [PMID 26638075]; AP4B1 (IntAct/BioGRID) [PMID 26638075]; AP4E1 (IntAct/BioGRID) [PMID 26638075]; APBB1 (IntAct/BioGRID) [PMID 26638075]; APPL1 (IntAct/BioGRID) [PMID 26638075]; ARCN1 (IntAct/BioGRID) [PMID 26638075].
TMEM17 interacts with ARFGAP2 (IntAct/BioGRID) [PMID 26638075]; ARFGAP3 (IntAct/BioGRID) [PMID 26638075]; ARFIP1 (IntAct/BioGRID) [PMID 26638075]; ARFIP2 (IntAct/BioGRID) [PMID 26638075]; ARHGAP1 (IntAct/BioGRID) [PMID 26638075]; ARL13B (IntAct/BioGRID) [PMID 26638075]; ATP11C (IntAct/BioGRID) [PMID 26638075]; ATP1A1 (IntAct/BioGRID) [PMID 26638075]; ATP2B1 (IntAct/BioGRID) [PMID 26638075]; ATP2B4 (IntAct/BioGRID) [PMID 26638075]; ATP2C1 (IntAct/BioGRID) [PMID 26638075]; ATP6AP1 (IntAct/BioGRID) [PMID 26638075]; ATP6AP2 (IntAct/BioGRID) [PMID 26638075]; ATP6V1F (IntAct/BioGRID) [PMID 26638075]; ATP7A (IntAct/BioGRID) [PMID 26638075]; AUP1 (IntAct/BioGRID) [PMID 26638075]; B9D1 (IntAct/BioGRID) [PMID 26638075]; BAIAP2L1 (IntAct/BioGRID) [PMID 26638075]; BCAP31 (IntAct/BioGRID) [PMID 26638075]; BET1 (IntAct/BioGRID) [PMID 26638075]; BET1L (IntAct/BioGRID) [PMID 26638075]; BLZF1 (IntAct/BioGRID) [PMID 26638075]; BRAF (BioGRID) [PMID 26638075]; BTF3 (IntAct/BioGRID) [PMID 26638075]; CACHD1 (IntAct/BioGRID) [PMID 26638075].
TMEM17 interacts with CAMLG (IntAct/BioGRID) [PMID 26638075]; CASK (IntAct/BioGRID) [PMID 26638075]; CAV1 (IntAct/BioGRID) [PMID 26638075]; CBARP (IntAct/BioGRID) [PMID 26638075]; CCDC115 (IntAct/BioGRID) [PMID 26638075]; CCDC47 (IntAct/BioGRID) [PMID 26638075]; CD99 (IntAct/BioGRID) [PMID 26638075]; CDCA3 (IntAct/BioGRID) [PMID 26638075]; CDKAL1 (IntAct/BioGRID) [PMID 26638075]; CEMIP2 (IntAct/BioGRID) [PMID 26638075]; CKAP4 (IntAct/BioGRID) [PMID 26638075]; CLCC1 (IntAct/BioGRID) [PMID 26638075]; CLCN7 (IntAct/BioGRID) [PMID 26638075]; CLINT1 (IntAct/BioGRID) [PMID 26638075]; CLNS1A (IntAct/BioGRID) [PMID 26638075]; CNNM2 (IntAct/BioGRID) [PMID 26638075]; CNNM3 (IntAct/BioGRID) [PMID 26638075]; COG3 (IntAct/BioGRID) [PMID 26638075]; COPA (IntAct/BioGRID) [PMID 26638075]; COPE (IntAct/BioGRID) [PMID 26638075]; COPG1 (IntAct/BioGRID) [PMID 26638075]; CPD (IntAct/BioGRID) [PMID 26638075]; CPNE8 (IntAct/BioGRID) [PMID 26638075]; CTNND1 (IntAct/BioGRID) [PMID 26638075]; CXADR (IntAct/BioGRID) [PMID 26638075].
TMEM17 interacts with CYB5R3 (IntAct/BioGRID) [PMID 26638075]; CYFIP1 (IntAct/BioGRID) [PMID 26638075]; CYP51A1 (IntAct/BioGRID) [PMID 26638075]; DDRGK1 (IntAct/BioGRID) [PMID 26638075]; DDX54 (IntAct/BioGRID) [PMID 26638075]; DEPDC1B (IntAct/BioGRID) [PMID 26638075]; DHRS7 (IntAct/BioGRID) [PMID 26638075]; DLG1 (IntAct/BioGRID) [PMID 26638075]; DSC2 (IntAct/BioGRID) [PMID 26638075]; DSG2 (IntAct/BioGRID) [PMID 26638075]; DST (IntAct/BioGRID) [PMID 26638075]; DVL1 (IntAct/BioGRID) [PMID 26638075]; EBAG9 (IntAct/BioGRID) [PMID 26638075]; EFNB1 (IntAct/BioGRID) [PMID 26638075]; EFNB2 (IntAct/BioGRID) [PMID 26638075]; EFR3B (IntAct/BioGRID) [PMID 26638075]; EHBP1 (IntAct/BioGRID) [PMID 26638075]; EHHADH (IntAct/BioGRID) [PMID 32296183]; EMC1 (IntAct/BioGRID) [PMID 26638075]; EMC2 (IntAct/BioGRID) [PMID 26638075]; EMC3 (IntAct/BioGRID) [PMID 26638075]; EMC7 (IntAct/BioGRID) [PMID 26638075]; EMC8 (IntAct/BioGRID) [PMID 26638075]; EMD (IntAct/BioGRID) [PMID 26638075]; EPB41L1 (IntAct/BioGRID) [PMID 26638075].
TMEM17 interacts with EPB41L5 (IntAct/BioGRID) [PMID 26638075]; EPHA2 (IntAct/BioGRID) [PMID 26638075]; EPHB4 (IntAct/BioGRID) [PMID 26638075]; EPN1 (IntAct/BioGRID) [PMID 26638075]; EPN2 (IntAct/BioGRID) [PMID 26638075]; EPS15 (IntAct/BioGRID) [PMID 26638075]; ERBIN (IntAct/BioGRID) [PMID 26638075]; ERICH5 (IntAct/BioGRID) [PMID 26638075]; ESYT1 (IntAct/BioGRID) [PMID 26638075]; ESYT2 (IntAct/BioGRID) [PMID 26638075]; EXOC3 (IntAct/BioGRID) [PMID 26638075]; EXOC4 (IntAct/BioGRID) [PMID 26638075]; FAM131B (BioGRID) [PMID 26638075]; FAM171A1 (IntAct/BioGRID) [PMID 26638075]; FAM171A2 (IntAct/BioGRID) [PMID 26638075]; FAM171B (IntAct/BioGRID) [PMID 26638075]; FAM219A (IntAct/BioGRID) [PMID 26638075]; FAM234A (IntAct/BioGRID) [PMID 26638075]; FAM91A1 (IntAct/BioGRID) [PMID 26638075]; FERMT2 (IntAct/BioGRID) [PMID 26638075]; FLOT2 (IntAct/BioGRID) [PMID 26638075]; FLVCR1 (IntAct/BioGRID) [PMID 26638075]; FNBP1 (IntAct/BioGRID) [PMID 26638075]; FNDC3A (IntAct/BioGRID) [PMID 26638075]; FRS2 (IntAct/BioGRID) [PMID 26638075].
TMEM17 interacts with FTSJ1 (IntAct/BioGRID) [PMID 26638075]; FZD5 (IntAct/BioGRID) [PMID 26638075]; FZD6 (IntAct/BioGRID) [PMID 26638075]; GCC1 (IntAct/BioGRID) [PMID 26638075]; GGA1 (IntAct/BioGRID) [PMID 26638075]; GGA3 (IntAct/BioGRID) [PMID 26638075]; GOLGA5 (IntAct/BioGRID) [PMID 26638075]; GOPC (IntAct/BioGRID) [PMID 26638075]; GORAB (IntAct/BioGRID) [PMID 26638075]; GORASP2 (IntAct/BioGRID) [PMID 26638075]; GOSR1 (IntAct/BioGRID) [PMID 26638075]; GOSR2 (IntAct/BioGRID) [PMID 26638075]; GPAT3 (IntAct/BioGRID) [PMID 26638075]; GPAT4 (IntAct/BioGRID) [PMID 26638075]; GPR107 (IntAct/BioGRID) [PMID 26638075]; GPR108 (IntAct/BioGRID) [PMID 26638075]; GPR180 (IntAct/BioGRID) [PMID 26638075]; GPR89A (IntAct/BioGRID) [PMID 26638075]; GPR89B (BioGRID) [PMID 26638075]; GPRC5A (IntAct/BioGRID) [PMID 26638075]; HGS (IntAct/BioGRID) [PMID 26638075]; HIP1 (IntAct/BioGRID) [PMID 26638075]; HLA-A (IntAct/BioGRID) [PMID 26638075]; HM13 (IntAct/BioGRID) [PMID 26638075]; HMOX2 (IntAct/BioGRID) [PMID 26638075].
TMEM17 interacts with HSPA12A (IntAct/BioGRID) [PMID 26638075]; IGF2R (IntAct/BioGRID) [PMID 26638075]; INSR (IntAct/BioGRID) [PMID 26638075]; IRS4 (IntAct/BioGRID) [PMID 26638075]; ISCA1 (IntAct/BioGRID) [PMID 26638075]; ITGA6 (IntAct/BioGRID) [PMID 26638075]; ITGB1 (IntAct/BioGRID) [PMID 26638075]; ITM2B (IntAct/BioGRID) [PMID 26638075]; ITM2C (IntAct/BioGRID) [PMID 26638075]; JAG2 (IntAct/BioGRID) [PMID 26638075]; JPH1 (IntAct/BioGRID) [PMID 26638075]; JUP (IntAct/BioGRID) [PMID 26638075]; KIAA0319L (IntAct/BioGRID) [PMID 26638075]; KIAA1549 (IntAct/BioGRID) [PMID 26638075]; KIDINS220 (IntAct/BioGRID) [PMID 26638075]; KIRREL1 (IntAct/BioGRID) [PMID 26638075]; KTN1 (IntAct/BioGRID) [PMID 26638075]; LBR (IntAct/BioGRID) [PMID 26638075]; LEMD3 (IntAct/BioGRID) [PMID 26638075]; LIN7C (IntAct/BioGRID) [PMID 26638075]; LLGL1 (IntAct/BioGRID) [PMID 26638075]; LMAN1 (IntAct/BioGRID) [PMID 26638075]; LNPEP (IntAct/BioGRID) [PMID 26638075]; LNPK (IntAct/BioGRID) [PMID 26638075]; LRBA (IntAct/BioGRID) [PMID 26638075].
TMEM17 interacts with LRP2 (IntAct/BioGRID) [PMID 26638075]; LRP6 (IntAct/BioGRID) [PMID 26638075]; LRP8 (IntAct/BioGRID) [PMID 26638075]; LSR (IntAct/BioGRID) [PMID 26638075]; LYN (IntAct/BioGRID) [PMID 26638075]; LYSMD3 (IntAct/BioGRID) [PMID 26638075]; MAP4K4 (IntAct/BioGRID) [PMID 26638075]; MARCKSL1 (IntAct/BioGRID) [PMID 26638075]; MARK2 (IntAct/BioGRID) [PMID 26638075]; MARK3 (IntAct/BioGRID) [PMID 26638075]; MARVELD2 (IntAct/BioGRID) [PMID 26638075]; MB21D2 (IntAct/BioGRID) [PMID 26638075]; MCAM (IntAct/BioGRID) [PMID 26638075]; MFAP3 (IntAct/BioGRID) [PMID 26638075]; MKS1 (IntAct/BioGRID) [PMID 26638075]; MMGT1 (IntAct/BioGRID) [PMID 26638075]; MOSPD2 (IntAct/BioGRID) [PMID 26638075]; MPP1 (IntAct/BioGRID) [PMID 26638075]; MPP7 (IntAct/BioGRID) [PMID 26638075]; MPZL1 (IntAct/BioGRID) [PMID 26638075]; MTMR6 (IntAct/BioGRID) [PMID 26638075]; NBEA (IntAct/BioGRID) [PMID 26638075]; NCKAP1 (IntAct/BioGRID) [PMID 26638075]; NDC1 (IntAct/BioGRID) [PMID 26638075]; NDRG1 (IntAct/BioGRID) [PMID 26638075].
TMEM17 interacts with NDUFS3 (IntAct/BioGRID) [PMID 26638075]; NDUFS8 (IntAct/BioGRID) [PMID 26638075]; NECTIN2 (IntAct/BioGRID) [PMID 26638075]; NETO2 (IntAct/BioGRID) [PMID 26638075]; NIBAN2 (IntAct/BioGRID) [PMID 26638075]; NIPSNAP2 (IntAct/BioGRID) [PMID 26638075]; NOTCH1 (IntAct/BioGRID) [PMID 26638075]; NOTCH2 (IntAct/BioGRID) [PMID 26638075]; NSA2 (IntAct/BioGRID) [PMID 26638075]; NSDHL (IntAct/BioGRID) [PMID 26638075]; NUMB (IntAct/BioGRID) [PMID 26638075]; NUP155 (IntAct/BioGRID) [PMID 26638075]; OCLN (IntAct/BioGRID) [PMID 26638075]; OCRL (IntAct/BioGRID) [PMID 26638075]; OSBP (IntAct/BioGRID) [PMID 26638075]; OSBPL11 (IntAct/BioGRID) [PMID 26638075]; OSBPL8 (IntAct/BioGRID) [PMID 26638075]; PACSIN2 (IntAct/BioGRID) [PMID 26638075]; PAK4 (IntAct/BioGRID) [PMID 26638075]; PALD1 (IntAct/BioGRID) [PMID 26638075]; PALM (IntAct/BioGRID) [PMID 26638075]; PANX1 (IntAct/BioGRID) [PMID 26638075]; PARD3 (IntAct/BioGRID) [PMID 26638075]; PCDH7 (IntAct/BioGRID) [PMID 26638075]; PDXDC1 (IntAct/BioGRID) [PMID 26638075].
TMEM17 interacts with PDZD11 (IntAct/BioGRID) [PMID 26638075]; PDZD8 (IntAct/BioGRID) [PMID 26638075]; PGRMC2 (IntAct/BioGRID) [PMID 26638075]; PHACTR4 (IntAct/BioGRID) [PMID 26638075]; PIGU (IntAct/BioGRID) [PMID 26638075]; PIK3R1 (IntAct/BioGRID) [PMID 26638075]; PKHD1 (BioGRID) [PMID 26638075]; PKP2 (IntAct/BioGRID) [PMID 26638075]; PKP4 (IntAct/BioGRID) [PMID 26638075]; PLD3 (IntAct/BioGRID) [PMID 26638075]; PLEKHA1 (IntAct/BioGRID) [PMID 26638075]; PLEKHA5 (IntAct/BioGRID) [PMID 26638075]; PODXL (IntAct/BioGRID) [PMID 26638075]; PPFIBP1 (IntAct/BioGRID) [PMID 26638075]; PREB (IntAct/BioGRID) [PMID 26638075]; PRKCI (IntAct/BioGRID) [PMID 26638075]; PRRT3 (IntAct/BioGRID) [PMID 26638075]; PTK7 (IntAct/BioGRID) [PMID 26638075]; PTPN1 (IntAct/BioGRID) [PMID 26638075]; PTPN13 (IntAct/BioGRID) [PMID 26638075]; PTPN2 (IntAct/BioGRID) [PMID 26638075]; RAB11B (IntAct/BioGRID) [PMID 26638075]; RAB11FIP5 (IntAct/BioGRID) [PMID 26638075]; RAB23 (IntAct/BioGRID) [PMID 26638075]; RAB2A (IntAct/BioGRID) [PMID 26638075].
TMEM17 interacts with RAB5B (IntAct/BioGRID) [PMID 26638075]; RAB7A (IntAct/BioGRID) [PMID 26638075]; RABL3 (IntAct/BioGRID) [PMID 26638075]; RABL6 (IntAct/BioGRID) [PMID 26638075]; RAI14 (IntAct/BioGRID) [PMID 26638075]; RASAL2 (IntAct/BioGRID) [PMID 26638075]; RELL1 (IntAct/BioGRID) [PMID 26638075]; RER1 (IntAct/BioGRID) [PMID 26638075]; RHBDD2 (IntAct/BioGRID) [PMID 26638075]; RHBDD3 (IntAct/BioGRID) [PMID 26638075]; ROR1 (IntAct/BioGRID) [PMID 26638075]; ROR2 (IntAct/BioGRID) [PMID 26638075]; RPF2 (IntAct/BioGRID) [PMID 26638075]; SCAMP1 (IntAct/BioGRID) [PMID 26638075]; SCAMP2 (IntAct/BioGRID) [PMID 26638075]; SCAMP3 (IntAct/BioGRID) [PMID 26638075]; SCAMP4 (IntAct/BioGRID) [PMID 26638075]; SCARB1 (IntAct/BioGRID) [PMID 26638075]; SCFD1 (IntAct/BioGRID) [PMID 26638075]; SCRIB (IntAct/BioGRID) [PMID 26638075]; SCYL1 (IntAct/BioGRID) [PMID 26638075]; SCYL2 (IntAct/BioGRID) [PMID 26638075]; SCYL3 (IntAct/BioGRID) [PMID 26638075]; SDCBP (IntAct/BioGRID) [PMID 32296183]; SEC11A (IntAct/BioGRID) [PMID 26638075].
TMEM17 interacts with SEC22B (IntAct/BioGRID) [PMID 26638075]; SEC23A (IntAct/BioGRID) [PMID 26638075]; SEC23B (IntAct/BioGRID) [PMID 26638075]; SEC23IP (IntAct/BioGRID) [PMID 26638075]; SEC24A (IntAct/BioGRID) [PMID 26638075]; SEC24B (IntAct/BioGRID) [PMID 26638075]; SEC31A (IntAct/BioGRID) [PMID 26638075]; SEC63 (IntAct/BioGRID) [PMID 26638075]; SEMA4C (IntAct/BioGRID) [PMID 26638075]; SEMA6A (IntAct/BioGRID) [PMID 26638075]; SENP2 (IntAct/BioGRID) [PMID 26638075]; SHISA2 (IntAct/BioGRID) [PMID 26638075]; SLC12A2 (IntAct/BioGRID) [PMID 26638075]; SLC12A4 (IntAct/BioGRID) [PMID 26638075]; SLC12A6 (IntAct/BioGRID) [PMID 26638075]; SLC12A7 (IntAct/BioGRID) [PMID 26638075]; SLC19A1 (IntAct/BioGRID) [PMID 26638075]; SLC1A3 (IntAct/BioGRID) [PMID 26638075]; SLC1A4 (IntAct/BioGRID) [PMID 26638075]; SLC1A5 (IntAct/BioGRID) [PMID 26638075]; SLC20A1 (IntAct/BioGRID) [PMID 26638075]; SLC20A2 (IntAct/BioGRID) [PMID 26638075]; SLC29A1 (IntAct/BioGRID) [PMID 26638075]; SLC30A1 (IntAct/BioGRID) [PMID 26638075]; SLC30A5 (IntAct/BioGRID) [PMID 26638075].
TMEM17 interacts with SLC30A6 (IntAct/BioGRID) [PMID 26638075]; SLC33A1 (IntAct/BioGRID) [PMID 26638075]; SLC35B3 (IntAct/BioGRID) [PMID 26638075]; SLC35F2 (IntAct/BioGRID) [PMID 26638075]; SLC38A1 (IntAct/BioGRID) [PMID 26638075]; SLC38A2 (IntAct/BioGRID) [PMID 26638075]; SLC39A10 (IntAct/BioGRID) [PMID 26638075]; SLC39A14 (IntAct/BioGRID) [PMID 26638075]; SLC39A6 (IntAct/BioGRID) [PMID 26638075]; SLC3A2 (IntAct/BioGRID) [PMID 26638075]; SLC4A7 (IntAct/BioGRID) [PMID 26638075]; SLC5A3 (IntAct/BioGRID) [PMID 26638075]; SLC5A6 (IntAct/BioGRID) [PMID 26638075]; SLC6A15 (IntAct/BioGRID) [PMID 26638075]; SLC6A6 (IntAct/BioGRID) [PMID 26638075]; SLC6A8 (IntAct/BioGRID) [PMID 26638075]; SLC6A9 (IntAct/BioGRID) [PMID 26638075]; SLC7A1 (IntAct/BioGRID) [PMID 26638075]; SLC7A11 (IntAct/BioGRID) [PMID 26638075]; SLC7A2 (IntAct/BioGRID) [PMID 26638075]; SLC7A5 (IntAct/BioGRID) [PMID 26638075]; SLC9A1 (IntAct/BioGRID) [PMID 26638075]; SLCO4A1 (IntAct/BioGRID) [PMID 26638075]; SLCO4C1 (IntAct/BioGRID) [PMID 26638075]; SMAP2 (IntAct/BioGRID) [PMID 26638075].
TMEM17 interacts with SMCR8 (IntAct/BioGRID) [PMID 26638075]; SMPD4 (IntAct/BioGRID) [PMID 26638075]; SNAP23 (IntAct/BioGRID) [PMID 26638075]; SNAP47 (IntAct/BioGRID) [PMID 26638075]; SNX2 (IntAct/BioGRID) [PMID 26638075]; SNX3 (IntAct/BioGRID) [PMID 26638075]; SOAT1 (IntAct/BioGRID) [PMID 26638075]; SPCS3 (IntAct/BioGRID) [PMID 26638075]; SPRY4 (IntAct/BioGRID) [PMID 26638075]; SQSTM1 (IntAct/BioGRID) [PMID 26638075]; SRPRA (IntAct/BioGRID) [PMID 26638075]; SS18L2 (IntAct/BioGRID) [PMID 32296183]; STAM (IntAct/BioGRID) [PMID 26638075]; STAM2 (IntAct/BioGRID) [PMID 26638075]; STEAP3 (IntAct/BioGRID) [PMID 26638075]; STIM1 (IntAct/BioGRID) [PMID 26638075]; STIM2 (IntAct/BioGRID) [PMID 26638075]; STOM (IntAct/BioGRID) [PMID 26638075]; STX10 (IntAct/BioGRID) [PMID 26638075]; STX12 (IntAct/BioGRID) [PMID 26638075]; STX16 (IntAct/BioGRID) [PMID 26638075]; STX5 (IntAct/BioGRID) [PMID 26638075]; STX6 (IntAct/BioGRID) [PMID 26638075]; STX7 (IntAct/BioGRID) [PMID 26638075]; STX8 (IntAct/BioGRID) [PMID 26638075].
TMEM17 interacts with TBC1D22B (IntAct/BioGRID) [PMID 26638075]; TBC1D5 (IntAct/BioGRID) [PMID 26638075]; TENM1 (BioGRID) [PMID 26638075]; TENM3 (IntAct) [PMID 26638075]; TFG (IntAct/BioGRID) [PMID 26638075]; TFRC (IntAct/BioGRID) [PMID 26638075]; THEM6 (IntAct/BioGRID) [PMID 26638075]; TMEM115 (IntAct/BioGRID) [PMID 26638075]; TMEM138 (IntAct/BioGRID) [PMID 26638075]; TMEM199 (IntAct/BioGRID) [PMID 26638075]; TMEM209 (IntAct/BioGRID) [PMID 26638075]; TMEM237 (IntAct/BioGRID) [PMID 26638075]; TMEM30A (IntAct/BioGRID) [PMID 26638075]; TMEM51 (IntAct/BioGRID) [PMID 26638075]; TMEM87A (IntAct/BioGRID) [PMID 26638075]; TMEM9 (IntAct/BioGRID) [PMID 26638075]; TMX1 (IntAct/BioGRID) [PMID 26638075]; TNFRSF10B (IntAct/BioGRID) [PMID 26638075]; TNIK (IntAct/BioGRID) [PMID 26638075]; TOLLIP (IntAct/BioGRID) [PMID 26638075]; TOR1AIP1 (IntAct/BioGRID) [PMID 26638075]; TRIM13 (IntAct/BioGRID) [PMID 26638075]; TRIP11 (IntAct/BioGRID) [PMID 26638075]; TUBA8 (BioGRID) [PMID 32296183]; TVP23B (IntAct/BioGRID) [PMID 26638075].
TMEM17 interacts with UBE2J1 (IntAct/BioGRID) [PMID 26638075]; UBIAD1 (IntAct/BioGRID) [PMID 26638075]; UBXN4 (IntAct/BioGRID) [PMID 26638075]; UNC5B (IntAct/BioGRID) [PMID 26638075]; UNC5C (IntAct/BioGRID) [PMID 26638075]; USO1 (IntAct/BioGRID) [PMID 26638075]; USP6NL (IntAct/BioGRID) [PMID 26638075]; UTRN (IntAct/BioGRID) [PMID 26638075]; VAMP2 (IntAct/BioGRID) [PMID 26638075]; VAMP3 (IntAct/BioGRID) [PMID 26638075]; VAMP4 (IntAct/BioGRID) [PMID 26638075]; VAMP7 (IntAct/BioGRID) [PMID 26638075]; VAMP8 (IntAct/BioGRID) [PMID 26638075]; VANGL1 (IntAct/BioGRID) [PMID 26638075]; VANGL2 (IntAct/BioGRID) [PMID 26638075]; VEZT (IntAct/BioGRID) [PMID 26638075]; VKORC1L1 (IntAct/BioGRID) [PMID 26638075]; VMA21 (IntAct/BioGRID) [PMID 26638075]; VPS45 (IntAct/BioGRID) [PMID 26638075]; VPS51 (IntAct/BioGRID) [PMID 26638075]; VRK2 (IntAct/BioGRID) [PMID 26638075]; WASF2 (IntAct/BioGRID) [PMID 26638075]; WDR11 (IntAct/BioGRID) [PMID 26638075]; WDR20 (IntAct/BioGRID) [PMID 26638075]; WDR41 (IntAct/BioGRID) [PMID 26638075].
TMEM17 interacts with WDR6 (IntAct/BioGRID) [PMID 26638075]; WDR77 (IntAct/BioGRID) [PMID 26638075]; YES1 (IntAct/BioGRID) [PMID 26638075]; YIF1A (IntAct/BioGRID) [PMID 26638075, 32296183]; YKT6 (IntAct/BioGRID) [PMID 26638075]; YWHAH (IntAct/BioGRID) [PMID 26638075]; ZC3HAV1 (IntAct/BioGRID) [PMID 26638075]; ZDHHC20 (IntAct/BioGRID) [PMID 26638075]; ZDHHC5 (IntAct/BioGRID) [PMID 26638075].
TMEM17 is in a complex with AHI1 (IntAct) [PMID 14681455, 22179047, 28401750, 32726168]; B9D1 (IntAct) [PMID 14681455, 22179047, 28401750, 32726168]; B9D2 (IntAct) [PMID 14681455, 22179047, 28401750, 32726168]; CC2D2A (IntAct) [PMID 14681455, 22179047, 28401750, 32726168]; MKS1 (IntAct) [PMID 14681455, 22179047, 28401750, 32726168]; TCTN1 (IntAct) [PMID 14681455, 22179047, 28401750, 32726168]; TCTN2 (IntAct) [PMID 14681455, 22179047, 28401750, 32726168]; TCTN3 (IntAct) [PMID 14681455, 22179047, 28401750, 32726168]; TMEM107 (IntAct) [PMID 14681455, 22179047, 28401750, 32726168]; TMEM216 (IntAct) [PMID 14681455, 22179047, 28401750, 32726168]; TMEM231 (IntAct) [PMID 14681455, 22179047, 28401750, 32726168]; TMEM237 (IntAct) [PMID 14681455, 22179047, 28401750, 32726168]; TMEM67 (IntAct) [PMID 14681455, 22179047, 28401750, 32726168].